protein heterotrimerization
Homo sapiens, miEAA, miRPathDB GO Biological process mature

microRNAs (3):
- hsa-miR-324-5p
- hsa-miR-29c-3p
- hsa-miR-29b-3p
